hydrocephalus
Saccharomyces cerevisiae S288C, Alliance of Genome Resources disease annotations

A cerebral degeneration characterized by an abnormal accumulation of cerebrospinal fluid in the ventricles of the brain, leading to progressive enlargement of the head.

Identifier: DOID:10908
Synonyms: aqueductal stenoses; aqueductal stenosis; cerebral ventriculomegalies; Cerebral Ventriculomegaly; fetal cerebral ventriculomegalies; fetal cerebral ventriculomegaly
Parent terms: is a cerebral degeneration
Child terms with annotated genes: Cole-Carpenter syndrome (2); Clark-Baraitser syndrome (1); chondrodysplasia with platyspondyly, distinctive brachydactyly, hydrocephaly, and microphthalmia (1); normal pressure hydrocephalus (1); communicating hydrocephalus (1); Dandy-Walker syndrome (2)
Evidence codes: IEA electronic annotation

Associated genes (6):
- ABF2 (DNA-binding protein ABF2): marker via orthology, IEA based on Hmgb1 (Rno)
- AQY1 (Aqy1p): marker via orthology, IEA based on Aqp1 (Rno), Aqp4 (Rno)
- HSP60 (chaperone ATPase HSP60): marker via orthology, IEA based on Hspd1 (Rno)
- RSC8 (Rsc8p): implicated via orthology, IEA based on SMARCC1 (Hsa)
- SWI3 (Swi3p): implicated via orthology, IEA based on SMARCC1 (Hsa)
- YLL053C (uncharacterized protein): marker via orthology, IEA based on Aqp1 (Rno)

Further genes annotated to more specific terms (7):
- HDA1 (histone deacetylase HDA1)
- DAL1 (allantoinase)
- CWH43 (Cwh43p)
- UFD4 (putative ubiquitin-protein ligase UFD4)
- APS1 (Aps1p)
- SFB3 (Sfb3p)
- EUG1 (protein disulfide isomerase EUG1)
